Organism: Macaca mulatta
Source: Gene Ontology annotations
Aspect: molecular function
Evidence codes: IEA electronic annotation

Genes annotated directly (3):
- AKR7A2 (aldo-keto reductase family 7 member A2): enables, IEA
- CBR1 (carbonyl reductase 1): enables, IEA
- LOC715623 (aldo-keto reductase family 7 member A3): enables, IEA

Further genes annotated to more specific terms (46):
ADH1A2 ADH1B ADH4 ADH5 ADH6 ADHFE1 AKR1A1 AKR1B1 AKR1C1 AKR1C2 AKR1D1 AKR1E2 CBR3 DCXR DHRS1 DHRS2 DHRS3 DHRS4 DHRS4L1 DHRS7 DHRS7C DHRS9 HSD17B6 HSD3B1 KCNAB2
LOC100424103 LOC106996453 LOC711440 LOC713150 LOC713738 LOC722496 LOC722798 MIOX RDH10 RDH11 RDH12 RDH13 RDH14 RDH16 RDH5 RDH8 SDR16C5 SDR9C7 SORD TRAPPC1 WWOX

GO term: alcohol dehydrogenase [NAD(P)+] activity
Catalysis of the reaction: an alcohol + NAD(P)+ = an aldehyde or ketone + NAD(P)H + H+.
Identifier: GO:0018455
Parent terms: is a oxidoreductase activity, acting on the CH-OH group of donors, NAD or NADP as acceptor
Child terms with annotated genes: alcohol dehydrogenase (NAD+) activity (23); alcohol dehydrogenase (NADP+) activity (33); 3-methylbutanal reductase [NAD(P)H] activity (2)
